# hsa-miR-21-5p (part 1 of 3)

Organism: Homo sapiens
Source: DIANA-TarBase v9

Genes raised by the microRNA, by Microarrays (2):
- BID (BH3 interacting domain death agonist)
- FAS (Fas cell surface death receptor)

Genes raised by the microRNA, by qPCR (1):
MMP9

Targets supported by AGO-IP, HITS-CLIP (3):
SPRY4, JAG1, DCUN1D3

Targets supported by AGO-IP, HITS-CLIP, Microarrays, qCLASH (2):
- EIF4EBP2 (eukaryotic translation initiation factor 4E binding protein 2)
- EPHA4 (EPH receptor A4)

Targets supported by AGO-IP, HITS-CLIP, PAR-CLIP, qCLASH (1):
BTG2

Targets supported by AGO-IP, HITS-CLIP, qCLASH (2):
COL4A1, ZCCHC3

Targets supported by Biotin-Microarrays (1):
- FGB (fibrinogen beta chain)

Targets supported by Biotin-Microarrays, HITS-CLIP (2):
- CDS2 (CDP-diacylglycerol synthase 2)
- TEK (TEK receptor tyrosine kinase)

Targets supported by Biotin-Microarrays, HITS-CLIP, Luciferase Reporter Assay (3):
- ADAM22 (ADAM metallopeptidase domain 22)
- ARIH2 (ariadne RBR E3 ubiquitin protein ligase 2)
- ACSL6 (acyl-CoA synthetase long chain family member 6)

Targets supported by Biotin-Microarrays, HITS-CLIP, Luciferase Reporter Assay, Microarrays (2):
ZNF207, PARP9

Targets supported by Biotin-Microarrays, HITS-CLIP, Luciferase Reporter Assay, Microarrays, PAR-CLIP, qCLASH (1):
- GLG1 (golgi glycoprotein 1)

Targets supported by Biotin-Microarrays, HITS-CLIP, Luciferase Reporter Assay, PAR-CLIP (1):
TOPORS

Targets supported by Biotin-Microarrays, HITS-CLIP, Luciferase Reporter Assay, qPCR (4):
- CCDC88A (coiled-coil and HOOK domain protein 88A)
- CEP104 (centrosomal protein 104)
- RFFL (ring finger and FYVE like domain containing E3 ubiquitin protein ligase)
- SPRYD4 (SPRY domain containing 4)

Targets supported by Biotin-Microarrays, Luciferase Reporter Assay (3):
- LGALS14 (galectin 14)
- TTC22 (tetratricopeptide repeat domain 22)
- RNF17 (ring finger protein 17)

Targets supported by Biotin-Microarrays, Luciferase Reporter Assay, PAR-CLIP (1):
- RXRA (retinoid X receptor alpha)

Targets supported by Biotin-Microarrays, Luciferase Reporter Assay, qCLASH, qPCR (1):
MLXIP

Targets supported by Biotin-Microarrays, Luciferase Reporter Assay, qPCR (3):
- SYBU (syntabulin)
- TASL (TLR adaptor interacting with endolysosomal SLC15A4)
- ZNF75D (zinc finger protein 75D)

Targets supported by Biotin-Microarrays, Microarrays, PAR-CLIP (1):
- CALD1 (caldesmon 1)

Targets supported by Chimeric fragments (6):
ZNF567, IQCB1, ZNF518A, SREK1IP1, LAPTM4A, UCHL3

Targets supported by Chimeric fragments, HITS-CLIP (7):
PALB2, RBM12, MACROH2A1, SLC25A43, CEP192, MMD, TNKS2

Targets supported by Chimeric fragments, HITS-CLIP, Microarrays, PAR-CLIP (3):
KLHL15, MEF2A, SRSF11

Targets supported by Chimeric fragments, HITS-CLIP, Microarrays, PAR-CLIP, qCLASH (1):
- PRKCE (protein kinase C epsilon)

Targets supported by Chimeric fragments, HITS-CLIP, PAR-CLIP (20):
STK38L NR3C1 DAG1 SLC16A1 FYN C5orf24 LGALS8 GABPA UBE2D1 PTPN4 SEPTIN2 ASPM PLAG1 DCK SNX29 MYO5A RFX7 GIGYF1 RGS1 PPM1D

Targets supported by Chimeric fragments, HITS-CLIP, PAR-CLIP, qCLASH (8):
ZSWIM8, SEC61A1, SETD2, BCL2, TET3, TXNIP, DUSP5, BCL7A

Targets supported by Chimeric fragments, HITS-CLIP, RNA-Seq (1):
SLC2A3

Targets supported by Chimeric fragments, HITS-CLIP, RNA-Seq, qCLASH (1):
SIKE1

Targets supported by Chimeric fragments, HITS-CLIP, qCLASH (4):
BOD1L1, DDX3Y, DENND1B, VEZT

Targets supported by Chimeric fragments, Microarrays (1):
PKNOX1

Targets supported by Chimeric fragments, PAR-CLIP (6):
CASP2 FBXL3 B2M IFI44L MRPL49 NIPAL1

Targets supported by Chimeric fragments, PAR-CLIP, qCLASH (1):
UBE2Q1

Targets supported by Chimeric fragments, qCLASH (2):
ZNF107, HDAC1

Targets supported by HITS-CLIP (3716):
A2M, AAGAB, AARS2, AARSD1, ABAT, ABCA12, ABCA5, ABCA8, ABCB1, ABCB4, ABCC10, ABCC4, ABCC5, ABCD4, ABCE1, ABHD11, ABHD14A-ACY1, ABHD14B, ABHD4, ABHD8, ABI1, ABLIM1, ABTB2, AC005726.1, ACAA2,
ACADSB, ACAN, ACAP1, ACBD7, ACCSL, ACD, ACER3, ACO1, ACO2, ACOX1, ACSL1, ACSL5, ACSS2, ACTA1, ACTL6A, ACTL6B, ACTN1, ACTN2, ACTR10, ACTR1A, ACTR1B, ACTR3, ACVR1, ACVR1C, ACVRL1,
ACY1, ACYP1, ACYP2, ADA2, ADAM11, ADAM23, ADAM33, ADAMTS1, ADAMTS10, ADAMTS7, ADAMTSL2, ADARB1, ADAT1, ADCK1, ADCY3, ADCY4, ADCY5, ADCYAP1, ADCYAP1R1, ADD1, ADD3, ADGRB1, ADGRB3, ADGRF5, ADGRL2,
ADGRL3, ADGRL4, ADGRV1, ADI1, ADIPOR1, ADK, ADPRH, ADPRHL1, ADRA1A, ADRB1, ADRB2, ADSL, ADSS1, AFAP1, AFF1, AFF2, AFF3, AFG1L, AFG2A, AFG2B, AFG3L2, AGAP1, AGBL2, AGBL4, AGPAT1,
AGPAT4, AGRN, AGRP, AGT, AGTPBP1, AHCTF1, AHI1, AIF1L, AIFM1, AK5, AK6, AKAP1, AKAP10, AKAP17A, AKAP5, AKAP7, AKAP8L, AKIRIN2, AKT3, AKTIP, ALB, ALDH2, ALDH3A2, ALDH3B2, ALDH6A1,
ALG13, ALG2, ALG6, ALG9, ALKBH1, ALKBH2, ALKBH8, ALX4, AMER1, AMER2, AMFR, AMMECR1L, AMN1, AMOT, AMPD2, AMPH, AMY2B, ANAPC4, ANAPC5, ANAPC7, ANGEL1, ANGPT2, ANGPTL2, ANK1, ANK2,
ANK3, ANKDD1A, ANKHD1, ANKMY2, ANKRA2, ANKRD1, ANKRD13A, ANKRD18A, ANKRD29, ANKRD34C, ANKRD35, ANKRD36, ANKRD36C, ANKRD39, ANKRD49, ANKRD55, ANKRD61, ANKRD62, ANKRD9, ANKS1A, ANKS1B, ANKZF1, ANO3, ANOS1, ANTXR2,
ANXA6, AOPEP, AP1AR, AP1G2, AP1S1, AP2M1, AP3M2, AP4B1, AP4E1, AP4S1, AP5B1, AP5M1, APBA1, APBB1, APBB2, APC2, APEH, APH1A, APIP, APLP1, APMAP, APOA1, APOBEC3D, APOLTP, APPL2,
AQP4, AQR, ARAP1, ARB2A, ARF4, ARFGAP3, ARFGEF3, ARFIP2, ARG2, ARHGAP10, ARHGAP11B, ARHGAP12, ARHGAP18, ARHGAP20, ARHGAP24, ARHGAP26, ARHGAP32, ARHGAP44, ARHGAP9, ARHGEF10, ARHGEF11, ARHGEF17, ARHGEF25, ARHGEF26, ARHGEF6,
ARID3A, ARID3B, ARK2C, ARL10, ARL13B, ARL2-SNX15, ARL2BP, ARL4A, ARL4D, ARL5A, ARL6IP5, ARL8A, ARMC12, ARMC5, ARMC9, ARMCX1, ARMCX5, ARMCX5-GPRASP2, ARNT2, ARPC1A, ARPP21, ARSD, ARX, AS3MT, ASCC3,
ASCL1, ASH2L, ASMTL, ASPA, ASTE1, ASTN1, ASTN2, ASXL1, ASXL2, ASXL3, ATAD2, ATCAY, ATF5, ATF7-NPFF, ATG13, ATG2B, ATG3, ATL2, ATN1, ATP10D, ATP11A, ATP11C, ATP13A1, ATP13A4, ATP1A2,
ATP2B2, ATP5MC1, ATP5MK, ATP5PB, ATP6V1B2, ATP6V1C1, ATP6V1G2-DDX39B, ATP6V1H, ATP7A, ATP8A1, ATP8A2, ATP8B1, ATP8B2, ATP9B, ATPSCKMT, ATRNL1, ATXN2, ATXN7L1, AURKB, AVPR1A, AZI2, B3GALT1, B3GALT2, B3GALT9, B3GAT2,
B4GALT6, B4GAT1, BABAM2, BACH2, BAG5, BAIAP3, BANP, BAP1, BARD1, BARX2, BAZ1A, BAZ2B, BBS1, BBS7, BBX, BCAS1, BCAS3, BCL11B, BCL2L2, BCL2L2-PABPN1, BCL7B, BCOR, BEND6, BEX3, BEX5,
BGN, BHLHE22, BICD1, BIRC2, BIVM, BLM, BLOC1S1, BLOC1S4, BLOC1S5-TXNDC5, BLTP1, BLTP3B, BLZF1, BMERB1, BMF, BMP4, BMP6, BMP7, BMP8A, BNC2, BNIP3, BOK, BOP1, BORCS7-ASMT, BRAP, BRD1,
BRD8, BRINP2, BSN, BTBD1, BTBD8, BTBD9, BTG3, BTN3A2, BTRC, BUB1B, BUB3, BUD23, C11orf87, C11orf98, C14orf132, C1orf232, C1orf56, C1S, C2, C21orf91, C22orf39, C2CD5, C2orf76, C3, C3orf52,
C5orf15, C6orf136, C7orf25, C8orf88, C9orf72, C9orf85, CA11, CA2, CAAP1, CAB39, CAB39L, CABIN1, CABP1, CABP7, CACNA1B, CACNA1C, CACNA1D, CACNA2D1, CACNB4, CACNG8, CADPS, CALB2, CALCB, CALCRL, CALM1,
CALM2, CAMK2N2, CAMKK1, CAMKV, CAMLG, CAND2, CAP1, CAP2, CAPN3, CAPNS2, CAPS2, CARD10, CARF, CARHSP1, CARMIL1, CARNMT1, CARTPT, CASD1, CASKIN1, CASKIN2, CASP3, CASTOR1, CASTOR2, CATSPERB, CBL,
CBLN2, CCDC102A, CCDC112, CCDC125, CCDC126, CCDC136, CCDC144A, CCDC146, CCDC158, CCDC177, CCDC18, CCDC181, CCDC186, CCDC198, CCDC22, CCDC25, CCDC30, CCDC50, CCDC57, CCDC71, CCDC71L, CCDC73, CCDC82, CCDC85A, CCDC85C,
CCDC90B, CCDC91, CCDC92, CCKBR, CCL1, CCN3, CCNB3, CCNC, CCND3, CCNDBP1, CCNH, CCNJ, CCNO, CCNQ, CCNYL1, CCPG1, CCR1, CCR5, CCR7, CCSER1, CD109, CD1E, CD300A, CD46, CD86,
CDC20, CDC25C, CDC37L1, CDC42, CDC42BPG, CDC45, CDC50B, CDC7, CDCA2, CDH10, CDH11, CDH12, CDH13, CDH18, CDH19, CDH20, CDH22, CDH4, CDH6, CDH8, CDIN1, CDIPT, CDK1, CDK13, CDK14,
CDK18, CDK2, CDK5, CDK5R1, CDK5RAP1, CDK8, CDKL2, CDKL5, CDKN2AIP, CDKN2D, CDON, CDYL2, CECR2, CELA3A, CELSR3, CEMIP, CENPB, CENPC, CENPE, CENPI, CENPK, CENPQ, CENPU, CEP126, CEP15,
CEP170, CEP19, CEP290, CEP295, CEP43, CEP44, CEP57, CEP57L1, CEP68, CEP78, CEP95, CERK, CETP, CFAP206, CFAP251, CFAP36, CFAP418, CFAP44, CFAP69, CFDP1, CFH, CFLAR, CGNL1, CHCHD1, CHCHD2,
CHCHD5, CHCHD6, CHD1L, CHGB, CHI3L1, CHI3L2, CHIC2, CHL1, CHM, CHMP1B, CHMP2A, CHMP3, CHPF, CHPT1, CHRNA5, CHRNB2, CHST12, CHST9, CHSY3, CHTOP, CHUK, CIAPIN1, CIDEB, CIPC, CIRBP,
CIRSR, CITED2, CKS2, CLCN2, CLCN4, CLEC1A, CLEC2B, CLHC1, CLIC6, CLINT1, CLIP2, CLK1, CLSTN2, CLSTN3, CLTCL1, CLTRN, CLVS2, CMAS, CMC1, CMTR1, CNBP, CNEP1R1, CNKSR2, CNKSR3, CNOT4,
CNOT8, CNTFR, CNTLN, CNTN1, CNTN5, CNTNAP1, CNTNAP3, CNTNAP4, CNTNAP5, COA3, COASY, COBL, COCH, COG1, COG2, COG3, COG5, COG7, COL13A1, COL1A1, COL1A2, COL26A1, COL3A1, COL5A1, COL6A1,
COL6A3, COL7A1, COMMD10, COPG2, COQ3, COX15, COX6A1, COX7B, COXFA4, COXFA4L3, CP, CPA1, CPEB1, CPLANE1, CPNE2, CPNE3, CPPED1, CPSF2, CPSF3, CPSF6, CPT1C, CPTP, CPXM1, CRACD, CRACDL,
CRAMP1, CRBN, CREB1, CREB3L4, CREG1, CREG2, CRIP2, CRIPT, CRISP3, CRISPLD2, CRLF3, CRLS1, CRNKL1, CRTAC1, CRTC3, CRY1, CRYL1, CRYM, CRYZ, CRYZL1, CSGALNACT1, CSGALNACT2, CSK, CSMD1, CSMD3,
CSNK1G1, CSNK1G3, CSNK2A3, CSPG5, CSRNP2, CSRNP3, CSRP2, CSTF3, CTAG2, CTDSPL, CTNNA2, CTNNBIP1, CTNND2, CTPS2, CTRB1, CTSS, CTU2, CUEDC1, CUEDC2, CUL4A, CUL4B, CUL5, CUX2, CWF19L1, CXCL12,
CXCL14, CXCL16, CXXC1, CXXC4, CYB5A, CYB5B, CYBB, CYFIP2, CYLD, CYP1B1, CYP46A1, CYP4X1, CYP7B1, CYRIB, DAPK1, DARS1, DBF4B, DBI, DBT, DCAF17, DCAF5, DCC, DCHS1, DCLK1, DCLRE1A,
DCLRE1C, DCN, DCPH1, DCTN1, DCUN1D5, DCX, DDN, DDX11, DDX18, DDX19B, DDX39B, DDX51, DDX56, DDX60, DDX60L, DELE1, DENND11, DENND2B, DENND4A, DENR, DEPDC1B, DEPDC5, DEPDC7, DESI1, DGAT1,
DGCR6, DGKA, DGKB, DGKG, DGKH, DGKI, DGLUCY, DHRS2, DHRS7, DHX33, DHX35, DHX57, DIABLO, DIP2C, DIPK2B, DIRAS2, DIS3, DIS3L, DIS3L2, DKK3, DLC1, DLG2, DLGAP1, DLGAP4, DMXL1,
DNA2, DNAAF11, DNAAF2, DNAH1, DNAH17, DNAH2, DNAJB12, DNAJB6, DNAJB9, DNAJC1, DNAJC10, DNAJC11, DNAJC13, DNAJC14, DNAJC15, DNAJC18, DNAJC2, DNAJC28, DNAJC3, DNAJC6, DNAL1, DNASE1L1, DNMT3A, DNMT3B, DOCK3,
DOK4, DOK6, DOP1A, DOP1B, DORIP1, DPP10, DPP4, DPP6, DPP8, DPYD, DPYSL2, DPYSL3, DPYSL5, DR1, DRC5, DRG2, DROSHA, DRP2, DSCAM, DSEL, DSP, DTNA, DTWD1, DTX4, DUS4L-BCAP29,
DUSP11, DUSP14, DUSP3, DUSP6, DVL2, DYM, DYNC1I2, DYNC1LI1, DYNC2H1, DYNC2LI1, DYNLT2B, DYNLT3, DYRK1A, DYRK1B, DZANK1, DZIP1, DZIP1L, DZIP3, E2F5, EAPP, EARS2, EBF3, ECI1, ECI2, ECPAS,
EDA, EDARADD, EDEM1, EDEM2, EDNRB, EED, EEF1AKMT4, EEF1AKMT4-ECE2, EEFSEC, EFCAB13, EFCAB7, EFEMP2, EFHD1, EFHD2, EFNA2, EFNA5, EFR3B, EFTUD2, EGLN1, EGR3, EHBP1, EHD3, EHF, EID1, EIF2B1,
EIF2B2, EIF2B4, EIF2S1, EIF2S3B, EIF3CL, EIF3F, EIF3M, EIF4E, EIF4ENIF1, EIF4H, EIF5A2, EIF6, ELAPOR1, ELAVL2, ELF2, ELL2, ELMO1, ELMO3, ELMOD1, ELMOD2, ELOA, ELOVL5, ELP3, ELP4, EMC2,
EMC4, EME2, EMG1, EML2, ENC1, ENDOD1, ENDOV, ENG, ENGASE, ENO3, ENOPH1, ENOSF1, ENPP1, ENPP2, ENSG00000111780, ENSG00000124593, ENSG00000188223, ENSG00000197991, ENSG00000203546, ENSG00000213204, ENSG00000214265, ENSG00000241489, ENSG00000244255, ENSG00000251184, ENSG00000254673,
ENSG00000255330, ENSG00000255508, ENSG00000256206, ENSG00000256349, ENSG00000256500, ENSG00000256861, ENSG00000257065, ENSG00000257390, ENSG00000257767, ENSG00000258461, ENSG00000258529, ENSG00000258539, ENSG00000258653, ENSG00000259164, ENSG00000259371, ENSG00000260643, ENSG00000260914, ENSG00000261147, ENSG00000261582, ENSG00000261732, ENSG00000262302, ENSG00000264058, ENSG00000265118, ENSG00000265303, ENSG00000266086,
ENSG00000267022, ENSG00000267120, ENSG00000267228, ENSG00000267261, ENSG00000267561, ENSG00000267618, ENSG00000267699, ENSG00000268083, ENSG00000268173, ENSG00000268643, ENSG00000269403, ENSG00000269693, ENSG00000269711, ENSG00000270149, ENSG00000271741, ENSG00000272442, ENSG00000272617, ENSG00000272772, ENSG00000273154, ENSG00000273259, ENSG00000273398, ENSG00000276418, ENSG00000280571, ENSG00000282034, ENSG00000282278,
ENSG00000283228, ENSG00000283321, ENSG00000283515, ENSG00000283761, ENSG00000283765, ENSG00000283782, ENSG00000283977, ENSG00000284057, ENSG00000284431, ENSG00000284512, ENSG00000284554, ENSG00000284772, ENSG00000284820, ENSG00000284952, ENSG00000284969, ENSG00000285000, ENSG00000285064, ENSG00000285130, ENSG00000285218, ENSG00000285283, ENSG00000285404, ENSG00000285629, ENSG00000285635, ENSG00000285645, ENSG00000285708,
ENSG00000285827, ENSG00000285837, ENSG00000285854, ENSG00000285897, ENSG00000285901, ENSG00000285942, ENSG00000285943, ENSG00000285953, ENSG00000285982, ENSG00000285991, ENSG00000286235, ENSG00000286239, ENSG00000286905, ENSG00000287856, ENSG00000287908, ENSG00000288000, ENSG00000288208, ENSG00000288520, ENSG00000288564, ENSG00000288637, ENSG00000288640, ENSG00000288698, ENSG00000288710, ENSG00000288711, ENSG00000288841,
ENSG00000289027, ENSG00000289282, ENSG00000289685, ENSG00000289690, ENSG00000289694, ENSG00000289697, ENSG00000289700, ENSG00000289720, ENSG00000289724, ENSG00000289761, ENSG00000290146, ENSG00000290180, ENSG00000291302, ENSG00000291312, ENTPD1, ENTR1, ENTREP2, EOGT, EOMES, EPB41, EPB41L1, EPB41L3, EPB41L5, EPC1, EPHA5,
EPHA6, EPHA7, EPHX1, EPN2, EPPK1, EPS8L3, ERAP1, ERBB3, ERBB4, ERC2, ERCC6L, ERCC6L2, ERCC8, ERFL, ERG, ERICH3, ERMARD, ERMN, ERMP1, ERO1A, ERO1B, ESCO1, ESD, ESR1, ESRRA,
ESRRG, ETAA1, ETFA, ETNPPL, ETV3, EVI2A, EVI5, EVI5L, EWSR1, EXO5, EXOC1, EXOC2, EXOC3, EXOC6, EXOSC5, EZH1, F11R, F2R, F3, F8A3, FABP3, FABP7, FADD, FAIM2, FAM111A,
FAM111B, FAM114A1, FAM114A2, FAM117B, FAM120C, FAM131A, FAM135B, FAM13B, FAM13C, FAM149B1, FAM153A, FAM161A, FAM162A, FAM162B, FAM163B, FAM169A, FAM171A1, FAM171A2, FAM171B, FAM184A, FAM184B, FAM219A, FAM222B, FAM43A, FAM50B,
FAM53B, FAM76A, FAM8A1, FANCF, FANCM, FARP1, FARP2, FASTKD1, FASTKD3, FASTKD4, FAXC, FBF1, FBLL1, FBLN1, FBN1, FBN2, FBP1, FBRS, FBXL4, FBXO16, FBXO2, FBXO32, FBXO38, FBXO42, FBXO45,
FBXO7, FBXO9, FBXW2, FBXW7, FCGBP, FCGR2A, FCHO1, FEM1A, FERRY3, FES, FGD5, FGD6, FGF1, FGF13, FGF14, FGF9, FGFBP1, FGFR2, FGFR4, FGL2, FHDC1, FHIP1A, FHOD3, FIBP, FIG4,
FILIP1, FKBP15, FKBP2, FKTN, FLCN, FLI1, FLOT1, FLRT2, FLT4, FLVCR1, FLYWCH2, FMN1, FMNL1, FMO3, FNDC10, FOLH1, FOXC1, FOXG1, FOXI3, FOXO3, FOXO3B, FOXO4, FOXRED1, FRAT2, FREM2,
FRMD4A, FRMD8, FRRS1, FRRS1L, FRY, FRYL, FST, FSTL4, FUNDC1, FUNDC2, FUT9, FXR2, FXYD5, FXYD6, FZD1, FZD3, FZD5, FZD6, FZD7, G6PC1, G6PC2, G6PD, GAA, GABARAPL2, GABBR1,
GABPB1, GABRA1, GABRA2, GABRA3, GABRA4, GABRB2, GABRB3, GABRG1, GABRG2, GAD1, GAD2, GADD45A, GAK, GALC, GALK2, GALNT1, GALNT12, GALNT15, GALNT16, GALNT17, GALNT18, GALNT4, GALNT9, GANAB, GART,
GAS2L3, GASK1B, GATA2, GATA3, GATC, GBA2, GCC2, GCLM, GCSH, GDA, GDAP1L1, GDAP2, GDE1, GDI1, GEMIN2, GEMIN4, GEMIN5, GEMIN6, GEN1, GET1-SH3BGR, GFAP, GFM1, GFOD1, GFRA1, GGA1,
GHDC, GHITM, GINS1, GJA1, GK, GKAP1, GLB1, GLI2, GLI3, GLIPR1, GLIPR1L2, GLIS2, GLIS3, GLO1, GLRA1, GLRA2, GLRX2, GLS2, GLT1D1, GLT8D1, GMFB, GMPR2, GNAI1, GNAL, GNAZ,
GNB2, GNB4, GNG12, GNG4, GNG7, GNL3, GNL3L, GNPNAT1, GNPTG, GOLGA3, GOLGA5, GOLGA8A, GOLGA8S, GOLIM4, GOLM2, GOLPH3, GOLPH3L, GON4L, GORAB, GORASP2, GOSR1, GOT1, GOT2, GPBP1L1, GPER1,
GPHN, GPM6B, GPN1, GPNMB, GPR12, GPR137B, GPR155, GPR157, GPR158, GPR161, GPR179, GPR180, GPR22, GPR63, GPR68, GPR83, GPR85, GPRASP1, GPRASP2, GPRASP3, GPSM1, GPT2, GPX4, GPX8, GRB10,
GREB1, GREB1L, GREM1, GREM2, GRHL1, GRHL2, GRIA1, GRIA3, GRIA4, GRID2IP, GRIK1, GRIK3, GRIN1, GRIN2A, GRIN2B, GRIN3A, GRM1, GRM3, GRM5, GRM7, GRP, GSKIP, GSN, GSPT2, GSTM3,
GTF2H2, GTF2IRD2B, GTF3C1, GTF3C3, GTPBP1, GTPBP10, GTPBP8, GUCY1A1, GUCY1A2, GUCY1B1, GUF1, GXYLT2, GYG1, H2AC18, H2AC7, H2AC8, H2AJ, H2BC1, H2BC12, H2BC13, H2BC14, H2BC15, H2BC6, H2BC9, H3C8,
HACD3, HACL2, HADH, HAGH, HAP1, HARBI1, HAT1, HAUS2, HAUS7, HBA1, HBA2, HBG2, HCFC2, HCK, HCLS1, HDAC3, HDAC4, HDAC9, HDHD2, HEATR1, HEATR5A, HEATR5B, HEATR6, HECTD2, HECTD3,
HECW1, HELZ, HERC1, HERC2, HERC3, HERC4, HERC5, HERPUD1, HEXD, HEY1, HGSNAT, HHEX, HHIPL1, HIBCH, HID1, HIF1AN, HIGD1A, HIKESHI, HINT3, HIRIP3, HIVEP2, HIVEP3, HLF, HMBOX1, HMCN1,
HMG20A, HMGCLL1, HMGCS1, HMGN5, HNMT, HNRNPAB, HNRNPH2, HNRNPH3, HNRNPLL, HNRNPR, HNRNPUL2, HOMEZ, HOOK1, HOXA5, HOXB8, HOXC13, HP, HPCAL1, HPCAL4, HRAS, HROB, HS2ST1, HS3ST1, HS3ST4, HS3ST5,
HS6ST3, HSCB, HSD17B12, HSDL1, HSF2, HSPA12A, HSPA12B, HSPA13, HSPA1A, HSPA2, HSPBP1, HSPE1-MOB4, HTATSF1, HTR1F, HTR2A, HTR2C, HTR7, HTRA1, IARS1, IARS2, IBTK, ICA1L, ICAM5, ICMT, ID4,
IDH1, IDH2, IDH3G, IDS, IDUA, IER3IP1, IER5, IFI16, IFI6, IFIH1, IFIT1, IFIT2, IFRD1, IFT52, IFT70A, IFT70B, IFT80, IFT88, IGBP1, IGF1, IGFBP2, IGFBP4, IGFBP5, IGFBP7, IGFLR1,
IGHMBP2, IGSF11, IGSF9B, IKBKB, IKZF3, IKZF5, IL10, IL13RA1, IL17RD, IL18RAP, IL1A, IL1RN, IL2RB, ILDR2, ILF2, ILK, IMP3, INA, INAFM2, INCENP, ING3, ING4, INPP4A, INPP4B, INPP5A,
INSIG2, INSYN1, INSYN2B, INTS10, INTS11, INTS15, INTS2, INTS6, INTS6L, INTS7, INTS9, INVS, IPCEF1, IPPK, IQCJ-SCHIP1, IQCK, IQGAP2, IQSEC3, IRAG1, IRAK4, IRF8, IRX3, IRX5, ISL2, ISLR,
ISOC1, ISX, ITGA1, ITGA9, ITM2B, ITPK1, ITPKA, ITPR1, ITSN1, IVD, JADE2, JAK2, JAKMIP2, JAZF1, JDP2, JOSD1, KALRN, KANSL1L, KANSL2, KANSL3, KAT8, KATNAL1, KAZN, KBTBD11, KBTBD11-OT1,
KBTBD3, KBTBD8, KCNA1, KCNA6, KCND3, KCNH5, KCNH8, KCNIP4, KCNJ3, KCNK1, KCNK10, KCNK4, KCNMA1, KCNN2, KCNN3, KCNQ3, KCNQ5, KCNS2, KCNT1, KCNT2, KCNV1, KCTD11, KCTD12, KCTD2, KCTD5,
KCTD8, KDM1A, KDM2B, KDM3B, KDM4A, KDM4C, KDM5D, KDM7A, KDSR, KHDRBS2, KIAA0040, KIAA0232, KIAA0408, KIAA0513, KIAA1217, KIAA1328, KIAA1549L, KIAA2013, KIDINS220, KIF11, KIF14, KIF15, KIF18A, KIF18B, KIF1A,
KIF20A, KIF24, KIF2A, KIF2C, KIF3A, KIF3C, KIF4A, KIF5A, KIFBP, KIFC1, KIZ, KLF15, KLF7, KLF8, KLHDC1, KLHDC4, KLHL1, KLHL11, KLHL13, KLHL18, KLHL2, KLHL20, KLHL23, KLHL36, KLHL4,
KLHL5, KLHL7, KNOP1, KNSTRN, KRABD3, KREMEN2, KRR1, KRT222, KRT5, KTI12, KYAT3, L1CAM, L3MBTL3, LAD1, LAGE3, LAMA1, LAMA4, LAMB2, LAMC2, LAMTOR3, LANCL2, LAPTM4B, LAPTM5, LARGE1, LARP1B,
LARP7, LATS2, LBHD1, LCA5L, LCMT1, LCMT2, LCN2, LDB2, LDHAL6A, LDLRAD3, LDLRAD4, LDLRAP1, LENG8, LENG9, LEPR, LEPROT, LETMD1, LGALSL, LGR4, LHFPL2, LHX1, LHX2, LIAS, LIG3, LIMK1,
LIMS1, LIN52, LIN9, LINGO2, LIPA, LIPH, LIX1, LIX1L, LLGL1, LLPH, LMBRD2, LMF2, LMLN, LMO2, LMO3, LNX1, LNX2, LOC122539214, LOC128125816, LOC128125822, LONP2, LONRF1, LOX, LOXHD1, LOXL4,
LPCAT1, LPCAT2, LPIN2, LPIN3, LRATD2, LRCH1, LRCH3, LRCH4, LRFN3, LRFN4, LRFN5, LRIG1, LRIG2, LRP11, LRP12, LRP1B, LRP5, LRP8, LRPAP1, LRRC28, LRRC49, LRRC4C, LRRC7, LRRC75B, LRRFIP1,
LRRFIP2, LRRN2, LRRN3, LRRTM2, LSM11, LSM5, LSS, LTK, LUM, LY6G5B, LYL1, LYPD6, LYRM4, LYSMD2, LYST, LZIC, LZTFL1, LZTR1, LZTS3, MACIR, MACO1, MAD2L1, MAEA, MAG, MAGEE1,
MAGEH1, MAGI1, MAGI2, MAGT1, MAMDC2, MAML1, MAML3, MAMLD1, MAN1A1, MAN1C1, MAN2A1, MAP10, MAP1LC3B, MAP2, MAP2K6, MAP3K21, MAP3K3, MAP3K4, MAP3K8, MAP3K9, MAP6D1, MAP7, MAP7D3, MAPK10, MAPK14,
MAPK1IP1L, MAPK8, MAPK8IP2, MAPK8IP3, MAPKAP1, MAPKAPK3, MAPKAPK5, MAPRE2, MARCHF3, MARCHF7, MARCHF8, MARCKSL1, MARK1, MARK3, MARS2, MAS1, MAST1, MAST2, MAST3, MASTL, MATCAP1, MATCAP2, MATN2, MATN3, MATR3,
MAU2, MBD2, MBLAC2, MBNL3, MBOAT2, MBTD1, MBTPS1, MCC, MCF2, MCF2L, MCF2L2, MCFD2, MCHR2, MCM3AP, MCM8, MCRIP1, MCTP1, MCTS1, MCUR1, ME2, ME3, MEAF6, MECOM, MED12L, MED14,
MED15, MED17, MED22, MED23, MED30, MED6, MEDAG, MEF2C, MEF2D, MEGF10, MEIS2, MEIS3, MELK, MEMO1, MEN1, MEPCE, MERTK, MEST, MET, METAP1, METRNL, MFAP3L, MFAP4, MFGE8, MFHAS1,
MFN1, MFSD11, MFSD2A, MGAT2, MGAT4C, MGAT5B, MGME1, MGMT, MGP, MIA2, MICAL1, MICB, MID1, MID1IP1, MID2, MIEF1, MIER2, MIGA2, MINDY3, MIS12, MIS18BP1, MITF, MIX23, MKKS, MKLN1,
MKNK1, MLH3, MLLT3, MLPH, MLXIPL, MME, MMS22L, MND1, MNMIP1, MNS1, MOB4, MOBP, MOG, MON1A, MORF4L1, MORF4L2, MPC2, MPHOSPH10, MPHOSPH9, MPP3, MPPE1, MPPED1, MPV17, MPZL2, MRFAP1L1,
MRM3, MROH7-TTC4, MRPL1, MRPL16, MRPL22, MRPL24, MRPL27, MRPL3, MRPL33, MRPL4, MRPL41, MRPL45, MRPL47, MRPL50, MRPL51, MRPL57, MRPS11, MRPS15, MRPS16, MRPS18A, MRPS30, MRPS33, MRPS5, MRPS9, MRTFA,
MRTFB, MSANTD3-TMEFF1, MSANTD4, MSH4, MSI1, MSL2, MSRB1, MSX2, MTCL3, MTF1, MTFR2, MTG2, MTIF2, MTM1, MTMR2, MTMR6, MTMR7, MTO1, MTRF1L, MTRR, MTURN, MTUS1, MTX1, MTX2, MTX3,
MUTYH, MVB12B, MVD, MXD4, MXI1, MXRA5, MXRA7, MYBL1, MYBPC3, MYCBP, MYCL, MYH1, MYH7, MYLK, MYO15B, MYO18A, MYO1B, MYO5C, MYOM2, MYORG, MYOZ2, MYRF, MYRIP, MYSM1, MYT1,
MYT1L, N4BP2, N4BP2L2, NAA25, NAA35, NAA60, NAALAD2, NAB1, NACAD, NADSYN1, NAGA, NAGPA, NALCN, NAMPT, NAP1L3, NAP1L4, NAP1L5, NAPB, NAPEPLD, NAPG, NAV1, NAV2, NBEAL1, NCALD, NCAM1,
NCAM2, NCBP1, NCDN, NCF4, NCK1, NCK2, NCKAP5, NCKIPSD, NCOA6, NDC1, NDEL1, NDRG1, NDRG2, NDRG3, NDRG4, NDST3, NDUFA10, NDUFA5, NDUFA9, NDUFAF1, NDUFAF3, NDUFB10, NDUFB3, NDUFB5, NDUFS5,
NDUFS6, NDUFV2, NEB, NECAB1, NEDD4L, NEFH, NEFM, NEK11, NEK6, NEMP1, NENF, NEO1, NES, NET1, NETO1, NEU1, NEURL1B, NEUROD6, NEXMIF, NEXN, NF2, NFASC, NFATC3, NFKB2, NFRKB,
NFX1, NFXL1, NFYA, NGDN, NGLY1, NHEJ1, NHLH2, NHP2, NHSL1, NIBAN1, NID2, NINL, NIPAL2, NIPAL3, NIPSNAP1, NIPSNAP3A, NKAIN1, NKAPD1, NKRF, NKX3-2, NKX6-2, NLE1, NLGN1, NLK, NLN,
NLRX1, NME5, NMI, NNAT, NNT, NOCT, NOL10, NOL11, NOL4, NOMO2, NOP53, NOS1, NOTCH1, NOTCH2NLC, NOTCH3, NOVA1, NOVA2, NPAS2, NPC1, NPEPPS, NPHP3, NPHP3-ACAD11, NPHP4, NPNT, NPTX1,
NPTX2, NPTXR, NR1I3, NR2F1, NR2F2, NR2F6, NR4A3, NR6A1, NRAP, NRBF2, NRCAM, NRK, NRN1, NRP1, NRP2, NRXN1, NRXN2, NRXN3, NSD1, NSF, NSG1, NSMCE1, NSMCE3, NSUN3, NSUN4,
NSUN6, NSUN7, NT5C1B-RDH14, NT5DC1, NT5DC3, NTRK2, NTRK3, NUAK1, NUCB2, NUDCD2, NUDT12, NUDT16, NUDT16L1, NUDT19, NUDT5, NUDT9, NUMB, NUMBL, NUP160, NUP188, NUP43, NUSAP1, NWD2, NXPH1, NYAP2,
NYNRIN, OAT, OAZ2, ODAD3, ODF2, ODF2L, ODR4, OGDH, OGDHL, OGFOD1, OGT, OLA1, OLFM3, OLFM4, OLFML2A, ONECUT2, OPCML, OPRD1, OPRL1, OR8G1, ORAI2, ORC2, ORC4, ORC5, ORMDL1,
ORMDL3, OSBPL10, OSBPL11, OSBPL6, OSBPL7, OSBPL8, OSGEPL1, OSTM1, OXR1, P2RX7, P2RY13, P2RY2, P3H1, P3R3URF-PIK3R3, P4HTM, PABIR2, PABPC1L2B, PACRG, PACSIN1, PACSIN3, PADI2, PAH, PAIP2, PAIP2B, PAK1,
PAK3, PALS2, PAPSS2, PARD3B, PARD6B, PARG, PARL, PARM1, PARP6, PARVA, PARVB, PATJ, PAX6, PBDC1, PCCB, PCDH1, PCDH11X, PCDH11Y, PCDH17, PCDH19, PCDH20, PCDH9, PCDHA1, PCDHA10, PCDHA11,
PCDHA12, PCDHA13, PCDHA2, PCDHA3, PCDHA4, PCDHA5, PCDHA6, PCDHA7, PCDHA8, PCDHA9, PCDHAC1, PCDHAC2, PCDHB12, PCDHB4, PCDHGA1, PCDHGA10, PCDHGA11, PCDHGA12, PCDHGA2, PCDHGA3, PCDHGA4, PCDHGA5, PCDHGA6, PCDHGA7, PCDHGA8,
PCDHGA9, PCDHGB1, PCDHGB2, PCDHGB3, PCDHGB4, PCDHGB5, PCDHGB6, PCDHGB7, PCDHGC4, PCDHGC5, PCED1B, PCGF5, PCLO, PCM1, PCMTD2, PCNA, PCNX1, PCNX4, PCSK1, PCYOX1, PCYOX1L, PDCD5, PDCD7, PDE10A, PDE1A,
PDE1C, PDE3B, PDE4B, PDE4D, PDE4DIP, PDE7B, PDE8B, PDF, PDGFRB, PDHX, PDK3, PDK4, PDPK1, PDPR, PDRG1, PDS5B, PDSS1, PDZD4, PDZRN3, PDZRN4, PEAK1, PECAM1, PEG3, PELO, PEPD,
PER2, PERP, PES1, PET117, PEX1, PEX12, PEX13, PEX19, PEX26, PEX3, PEX5, PEX5L, PFDN5, PFKFB4, PFKL, PGAP1, PGAP2, PGAP3, PGBD1, PGGT1B, PGM1, PGPEP1, PGR, PHACTR4, PHAF1,
PHAX, PHB2, PHF10, PHF21A, PHF7, PHKA1, PHLDA2, PHLPP1, PHYHIP, PIAS2, PIAS4, PICALM, PICK1, PIEZO2, PIGG, PIGK, PIGO, PIGP, PIGV, PIH1D1, PIK3C3, PIK3CB, PIK3R2, PIK3R3, PIK3R4,
PIK3R5, PIM2, PINK1, PINX1, PIP4K2A, PIP4K2B, PIP4P2, PITPNC1, PITPNM2, PITRM1, PJA1, PKD1L1, PKIA, PKIB, PKNOX2, PKP3, PKP4, PLA2G12A, PLA2G4A, PLAAT3, PLAUR, PLBD2, PLCB1, PLCE1, PLCG1,
PLCH1, PLCL1, PLD5, PLEK2, PLEKHA3, PLEKHA6, PLEKHB1, PLEKHG1, PLEKHG3, PLEKHH1, PLEKHO2, PLIN1, PLIN2, PLN, PLOD1, PLP1, PLPP6, PLPPR2, PLPPR4, PLPPR5, PLSCR1, PLSCR4, PLXDC2, PLXNA4, PLXNB1,
PLXNB3, PMEPA1, PMP2, PMPCA, PMS1, PMS2, PNLIPRP1, PNMA2, PNMA3, PNMA5, PNP, PNPLA2, PNPLA3, PNPLA7, PNPO, PNPT1, PNRC2, POC1A, POC1B, PODN, PODNL1, POGLUT1, POGLUT3, POGZ, POLA1,
POLE2, POLG, POLH, POLR1E, POLR1F, POLR2C, POLR2H, POLR3C, POMK, PON2, POP7, POSTN, POTEG, POTEM, POU3F4, POU6F1, POU6F2, PPARGC1B, PPFIA2, PPFIA3, PPFIBP1, PPHLN1, PPIB, PPID, PPIL1,
PPIP5K1, PPM1A, PPM1E, PPM1G, PPM1H, PPM1K, PPM1L, PPP1R11, PPP1R12B, PPP1R14A, PPP1R16B, PPP1R1B, PPP1R21, PPP1R26, PPP1R3C, PPP1R3E, PPP1R7, PPP1R9A, PPP1R9B, PPP2R1A, PPP2R2A, PPP2R2B, PPP2R2C, PPP2R3A, PPP2R5B,
PPP2R5E, PPP4R1, PPP4R2, PPP4R4, PRADC1, PRAG1, PRCP, PRDM15, PRDX4, PRDX6, PREP, PREX1, PRKAA2, PRKAG1, PRKAR2B, PRKCB, PRKCD, PRKCG, PRKD3, PRKG1, PRKX, PRLR, PRMT2, PRMT2IP, PRMT3,
PRODH, PRORP, PROS1, PROSER3, PRPF40A, PRR11, PRR13, PRRC2B, PRRG1, PRSS35, PRTFDC1, PSMA1, PSMA3, PSMA6, PSMB5, PSMB9, PSMD10, PSMD14, PSMD5, PSMG1, PSMG2, PTCHD4, PTDSS1, PTDSS2, PTGES3L-AARSD1,
PTGFRN, PTGR1, PTHLH, PTK2B, PTN, PTP4A1, PTPN20, PTPN23, PTPN5, PTPRA, PTPRB, PTPRD, PTPRK, PTPRM, PTPRN, PTPRO, PTPRT, PTPRU, PTPRZ1, PTTG1, PTX3, PUF60, PUM2, PUS3, PUS7L,
PVALB, PWWP2A, PWWP3A, PXDC1, PYCARD, PYROXD1, QRSL1, QTMAN, RAB11FIP4, RAB12, RAB23, RAB2B, RAB30, RAB32, RAB33B, RAB38, RAB39B, RAB3C, RAB3IP, RAB5A, RAB6B, RAB6D, RAB7A, RAB8B, RAB9B,
RABEPK, RABGEF1, RABGGTB, RABL3, RABL6, RAD1, RAD17, RAD51, RAD54L2, RAE1, RALB, RALGAPA2, RALYL, RAMP1, RAN, RANBP3L, RANBP6, RANGAP1, RAP1B, RAP1GAP, RAP1GDS1, RAP2C, RAPGEF2, RAPGEF4, RAPGEF5,
RARB, RARG, RASA3, RASD1, RASD2, RASGEF1B, RASGRF2, RASSF1, RASSF2, RASSF4, RASSF8, RB1CC1, RBAK-RBAKDN, RBBP5, RBBP9, RBFOX1, RBFOX3, RBIS, RBM14-RBM4, RBM15, RBM17, RBM24, RBM28, RBM34, RBM38,
RBM5, RBM6, RBPMS2, RBX1, RCAN2, RCAN3, RCOR1, RCOR3, RDH10, REC8, RECQL, RECQL4, REEP1, REEP3, RELA, RELN, REP15, REPS2, RET, RETREG1, RETREG3, REXO2, REXO4, RFC3, RFTN2,
RFWD3, RFX1, RFX3, RGL1, RGL2, RGMB, RGS10, RGS14, RGS4, RGS5, RGS6, RGS7BP, RHBDF1, RHOBTB1, RHOC, RHOT2, RIC8B, RIF1, RIIAD1, RIMBP2, RIMKLA, RIMKLB, RIMS1, RINT1, RIOK2,
RIT2, RLF, RMC1, RMND5B, RND1, RNF103-CHMP3, RNF112, RNF114, RNF123, RNF13, RNF130, RNF139, RNF14, RNF144A, RNF146, RNF152, RNF157, RNF168, RNF180, RNF181, RNF19A, RNF20, RNF214, RNF220, RNF4,
RNF43, RNF5, RNF8, RNFT1, RNMT, ROBO1, ROBO2, ROBO4, ROR1, RPAP3, RPGRIP1L, RPH3A, RPIA, RPL11, RPL26, RPL37, RPL39L, RPP25, RPRM, RPS10, RPS19, RPS5, RPS6KA2, RPS6KB1, RPS6KB2,
RPS6KC1, RPS6KL1, RRAGB, RRAGD, RRBP1, RRM2B, RRP12, RRP15, RRP1B, RRP8, RSBN1, RSPH3, RSPO3, RSRC1, RSRP1, RSU1, RTBDN, RTL10, RTL5, RTL8B, RTN1, RTRAF, RUNDC1, RUNX1T1, RWDD3,
RWDD4, S100A1, S1PR3, SACK1B, SALL4, SAMD10, SAMD12, SAMD4A, SAMHD1, SAMM50, SAMTOR, SAP130, SAP30, SART3, SAV1, SBNO2, SCAI, SCAMP1, SCAMP2, SCAPER, SCARB2, SCCPDH, SCD5, SCFD1, SCG3,
SCHIP1, SCIN, SCMH1, SCML1, SCML2, SCN1A, SCN2A, SCN3A, SCN8A, SCN9A, SCNN1B, SCO2, SCOC, SCPEP1, SDC1, SDC2, SDCBP, SDCCAG8, SDK2, SDSL, SEC14L1, SEC22A, SEC24A, SEC31B, SEC61B,
SEH1L, SEL1L, SELENOH, SEM1, SEMA3B, SEMA3G, SEMA4F, SEMA6A, SENP1, SENP7, SEPHS1, SEPHS2, SEPT5-GP1BB, SEPTIN3, SEPTIN5, SERPINA3, SERPINB6, SERPINB7, SERPIND1, SERPINF1, SERTAD4, SETD3, SETDB1, SETDB2, SEZ6L,
SEZ6L2, SFMBT2, SFT2D1, SFXN2, SGIP1, SGMS2, SGPP1, SGSM2, SGSM3, SGTB, SH2B1, SH2D4A, SH3BGRL, SH3BP2, SH3D19, SH3GL2, SH3GL3, SH3KBP1, SHANK2, SHB, SHC3, SHH, SHISA5, SHISA6, SHISA9,
SHMT1, SHOC1, SHOX2, SHPRH, SHROOM4, SHTN1, SIL1, SIN3A, SIPA1L3, SIRAL1, SIRPA, SIRT5, SIX1, SIX4, SIX5, SKAP1, SKIL, SLC10A7, SLC12A6, SLC15A2, SLC16A4, SLC16A6, SLC16A7, SLC18B1, SLC1A2
